Therapeutic Target Database, clinical trial target

Drugs by highest clinical status
Phase 2: AVI-5126; Resten-NG

Function: Activates the transcription of growth-related genes. Binds to the VEGFA promoter, promoting VEGFA production and subsequent sprouting angiogenesis. Transcription factor that binds DNA in a non-specific manner, yet also specifically recognizes the core sequence 5'-CAC[GA]TG-3'.
Class: mRNA target
Synonyms: bHLHe39 (mRNA); Transcription factor p64 (mRNA); Proto-oncogene c-Myc (mRNA); Myc proto-oncogene protein (mRNA); Class E basic helix-loop-helix protein 39 (mRNA); C-myc oncogene (mRNA); C-myc (mRNA)
Gene: MYC
Target: Myc messenger RNA (MYC mRNA)
